GO term: choriogonadotropin hormone receptor activity
Species: Mus musculus
Database: Gene Ontology annotations
Description: Combining with the choriogonadotropin hormone to initiate a change in cell activity.
Identifier: GO:0035472
Synonyms: CG receptor activity; chorio-gonadotrophin receptor activity; chorionic gonadotropin hormone receptor
Parent terms: is a G protein-coupled receptor activity; is a protein-hormone receptor activity
Aspect: molecular function
Evidence codes: IDA direct assay; IMP mutant phenotype

Genes annotated directly (1):
- Lhcgr (luteinizing hormone/choriogonadotropin receptor): enables, IDA PMID:10493819; IMP PMID:11145748
